# hsa-miR-3152-5p

Organism: Homo sapiens
Source: DIANA-TarBase v9

Targets supported by HITS-CLIP (23):
- AKAP6 (A-kinase anchoring protein 6)
- COL3A1 (collagen type III alpha 1 chain)
- DDX5 (DEAD-box helicase 5)
- DSEL (dermatan sulfate epimerase like)
- ENSG00000282034
- ENSG00000285854
- FN1 (fibronectin 1)
- GBF1 (golgi brefeldin A resistant guanine nucleotide exchange factor 1)
- HP1BP3 (heterochromatin protein 1 binding protein 3)
- LDHB (lactate dehydrogenase B)
- MAP1B (microtubule associated protein 1B)
- MEX3A (mex-3 RNA binding family member A)
- MYOF (myoferlin)
- NPM1 (nucleophosmin 1)
- PUM1 (pumilio RNA binding family member 1)
- RBM5 (RNA binding motif protein 5)
- RBPJ (recombination signal binding protein for immunoglobulin kappa J region)
- SPTBN1 (spectrin beta, non-erythrocytic 1)
- SRRM2 (serine/arginine repetitive matrix 2)
- SUPT16H (SPT16 homolog, facilitates chromatin remodeling subunit)
- TGFBR1 (transforming growth factor beta receptor 1)
- TMEM265 (transmembrane protein 265)
- VPS13C (vacuolar protein sorting 13 homolog C)
